GOMF_UBIQUITIN_LIKE_LIGASE_SUBSTRATE_ADAPTOR_ACTIVITY
Mus musculus, MSigDB 2026.2.Mm, GO molecular function

ubiquitin-like ligase-substrate adaptor activity

Exact source: GO:1990756

Members (183):
Ambra1, Ankrd9, Appbp2, Armc5, Arrdc1, Arrdc4, Asb1, Asb11, Asb14, Asb16, Asb18, Asb7, Asb9, Axin1, Btrc, Ccin, Ccnf, Cdc20, Cdk5rap3, Crbn, Dcaf1, Dcaf12, Dcaf13, Det1, Enc1,
Ercc8, Fbxl12, Fbxl17, Fbxl19, Fbxl2, Fbxl21, Fbxl22, Fbxl3, Fbxl4, Fbxl6, Fbxl8, Fbxo10, Fbxo11, Fbxo22, Fbxo24, Fbxo28, Fbxo3, Fbxo31, Fbxo32, Fbxo38, Fbxo4, Fbxo42, Fbxo44, Fbxo45, Fbxo46,
Fbxo48, Fbxo7, Fbxo9, Fbxw11, Fbxw4, Fbxw7, Fbxw8, Fem1a, Fem1al, Fem1b, Fem1c, Fzr1, Gan, Herpud1, Ipp, Ivns1abp, Kbtbd12, Kbtbd2, Kbtbd3, Kbtbd6, Kbtbd7, Kbtbd8, Kctd10, Kctd13, Kctd17,
Keap1, Kif12, Klhdc1, Klhdc10, Klhdc2, Klhdc3, Klhl1, Klhl10, Klhl11, Klhl12, Klhl13, Klhl15, Klhl17, Klhl18, Klhl2, Klhl20, Klhl21, Klhl22, Klhl23, Klhl24, Klhl25, Klhl26, Klhl28, Klhl29, Klhl3,
Klhl30, Klhl32, Klhl35, Klhl36, Klhl38, Klhl4, Klhl40, Klhl41, Klhl6, Klhl7, Klhl8, Klhl9, Lrrc58, Lrrc75a, Lztr1, Oog1, Oog2, Oog3, Paqr3, Pcmtd1, Pdcd6, Pef1, Pnkp, Pramel1, Pramel11,
Pramel12, Pramel13, Pramel14, Pramel15, Pramel16, Pramel18, Pramel19, Pramel20, Pramel21, Pramel22, Pramel23, Pramel24, Pramel25, Pramel26, Pramel28, Pramel29, Pramel30, Pramel31, Pramel32, Pramel33, Pramel35, Pramel38, Pramel40, Pramel41, Pramel42,
Pramel43, Pramel44, Pramel45, Pramel46, Pramel47, Pramel5, Pramel51, Pramel53, Pramel7, Rab40b, Rab40c, Rhobtb2, Sel1l, Sh3bgrl, Skp1, Skp2, Smad6, Smad7, Socs2, Socs7, Spsb1, Spsb2, Spsb3, Spsb4, Suv39h2,
Tnfaip1, Trim55, Trpc4ap, Ubr4, Vhl, Wdr77, Znrd2, Zswim8
